PMC7892573-41467 2021 21365 MOESM16 ESM.xlsx-FigS16b-Genes In The DOWN DOWN Most Significant Overlap Between Amygdala And ACC Datasets
Homo sapiens, Enrichr library Rummagene signatures

Study: PMC7892573
Set type: gene sets mined from supplementary tables of open-access papers
Resource: https://rummagene.com/

Labelled down (1990):
A2M, A4GALT, AAMDC, AARS2, ABCA13, ABCA9, ABCB1, ABCC3, ABCC4, ABCC9, ABCD4, ABHD2, ABHD3, ABI3, ABLIM1, ACACB, ACAN, ACIN1, ACOT1, ACOT11, ACOT2, ACOX2, ACP6, ACSBG1, ACSF2,
ACSF3, ACSM5, ACSS1, ADAM12, ADAM28, ADAMTS17, ADAMTS5, ADAMTS6, ADAMTSL5, ADAP2, ADCK5, ADCY7, ADCY8, ADGRG1, ADGRG6, ADGRL4, ADORA3, ADPRH, ADRA1D, ADRA2A, ADRB1, ADRB2, AEN, AFAP1, AFAP1L1,
AFAP1L2, AFG1L, AGO1, AGPAT2, AGRN, AGT, AHCYL2, AIF1, AIFM3, AIMP2, AKNA, AKNAD1, AKR7A2, AKR7A3, AKR7L, AKT2, ALDH1A3, ALDH4A1, ALG12, ALOX5, ALOX5AP, ALPK1, ALPL, AMMECR1L, ANAPC2,
ANGPT2, ANGPTL1, ANKFY1, ANKRD13D, ANKRD34C, ANKRD44, ANKRD52, ANKRD55, ANKS1A, ANKS3, ANO6, ANTXR1, ANXA1, ANXA2, ANXA2P2, ANXA2R, AOAH, APBB1IP, APOBEC3B, APOBEC3D, APOBEC3F, APOBEC3G, APOBEC3H, APOC1, APOE,
APOL1, APOL2, APOL3, APOL4, APOL6, APPL2, AQP1, AQP6, ARAP1, ARC, ARF6, ARG2, ARHGAP12, ARHGAP15, ARHGAP25, ARHGAP27, ARHGAP30, ARHGAP39, ARHGAP4, ARHGAP42, ARHGAP45, ARHGAP9, ARHGDIB, ARHGEF26, ARHGEF4,
ARHGEF40, ARHGEF6, ARID3B, ARID5A, ARL4C, ARPC1B, ARSA, ASAH2, ASAP2, ASB16, ASB3, ASCL1, ASIC1, ASIC4, ASRGL1, ASTN2, ATF7IP2, ATG16L2, ATG4A, ATOH8, ATP10D, ATP1B2, ATP23, ATP2A1, ATP6V0A2,
ATP8B1, ATP8B4, ATXN1, AXL, B2M, B3GALNT2, B3GAT2, B3GNT7, B4GALT1, BAALC, BACH1, BAD, BAG3, BAMBI, BANF1, BANP, BAX, BCAN, BCAR3, BCHE, BEGAIN, BEND4, BIN2, BIRC5, BLM,
BLNK, BMP1, BMP2K, BMP7, BMPER, BNC2, BNIP2, BRD2, BRD3, BRICD5, BST2, BTBD18, BTBD19, BTG2, BTK, C1QA, C1QB, C1QC, C1QL1, C1QTNF1, C1QTNF2, C1QTNF7, C1R, C2, C3,
C3AR1, C4A, C4B, C4B_2, C5AR1, CACNG2, CACNG7, CALCRL, CALD1, CAPG, CAPS2, CARD9, CARMIL1, CASKIN2, CASP1, CASP2, CASP4, CASP5, CASP9, CASS4, CAST, CASTOR2, CASTOR3P, CATIP, CATSPERT,
CAV1, CBARP, CBLB, CBS, CC2D1B, CC2D2A, CCDC125, CCDC142, CCDC158, CCDC160, CCDC167, CCDC180, CCDC184, CCDC198, CCDC200, CCDC22, CCDC32, CCDC50, CCDC69, CCDC81, CCDC82, CCDC85C, CCDC88B, CCDC9, CCDC97,
CCDC9B, CCL2, CCN1, CCND1, CCNJ, CCNJL, CCNYL1, CCNYL2, CCNYL3, CCR1, CCZ1, CCZ1B, CD14, CD163, CD274, CD2AP, CD300A, CD33, CD38, CD4, CD40, CD53, CD6, CD74, CD81,
CD84, CD86, CD93, CD99, CDC14A, CDC16, CDC42EP4, CDC42SE1, CDC6, CDCA7L, CDH23, CDHR4, CDK2AP2, CDK5RAP3, CDKL4, CDKN1A, CEBPB, CEBPD, CEBPG, CEP85L, CERK, CERS1, CES2, CFAP43, CFAP47,
CFAP53, CFAP54, CFAP74, CFB, CFH, CFI, CGAS, CGNL1, CH25H, CHDH, CHEK2, CHST11, CHST9, CIITA, CITED2, CKMT2, CLCN5, CLCN7, CLDN18, CLEC14A, CLEC2D, CLEC3B, CLEC4G, CLEC5A, CLEC7A,
CLEC9A, CLIC1, CLK3, CLYBL, CMKLR1, CMTM3, CMTM6, CNBD2, CNOT3, CNOT6, CNPY4, CNR1, CNTLN, CNTRL, COL11A2, COL15A1, COL1A2, COL3A1, COL4A2, COL4A3, COL4A4, COL4A6, COL5A2, COL9A1, COLEC12,
COLGALT1, COQ2, COTL1, COX17, CP, CPED1, CPT1A, CPT2, CPVL, CR1, CR1L, CREBBP, CRELD2, CRH, CRIP3, CRLF3, CROCC, CRX, CRY1, CSDC2, CSF1, CSF1R, CSF2RA, CSF2RB, CSF3R,
CSGALNACT1, CSGALNACT2, CSK, CSNK1E, CSPG4, CSPG5, CSPP1, CSRP2, CSTPP1, CTC1, CTDP1, CTH, CTHRC1, CTNND1, CTNND2, CTNS, CTSA, CTSB, CTSC, CTSF, CTSK, CTSS, CTTNBP2NL, CX3CR1, CXCL12,
CXCL14, CXCL16, CXXC1, CYB561A3, CYBA, CYBB, CYC1, CYFIP1, CYP4V2, CYSLTR1, CYTH3, CYTH4, CYYR1, DAB1, DAB2, DAG1, DBX2, DCAF11, DCAF12, DCAF7, DCLK2, DCLRE1C, DCN, DCPS, DCUN1D3,
DDIT4L, DDX11, DDX11L8, DDX12P, DDX27, DDX39B, DDX3Y, DDX59, DDX60, DEF6, DELE1, DENND1C, DENND2D, DGAT1, DHRS3, DHRS9, DHTKD1, DIDO1, DISC1, DKK1, DLG5, DLX5, DLX6, DNA2, DNAAF11,
DNAAF2, DNAH11, DNAJB5, DNAJC1, DNASE1, DNASE1L2, DNMT1, DNMT3A, DNMT3B, DOCK2, DOCK8, DOK3, DOT1L, DPH3, DPH3P1, DPM2, DPP9, DPPA4, DPYS, DRAM1, DRC3, DRC4, DRC9, DSCC1, DTD2,
DTX3L, DUOX2, DUSP1, DUSP18, DUSP4, DUSP5, DUSP6, DYNLRB2, DYRK2, DZIP1L, E2F4, E4F1, EBF1, EEFSEC, EFCAB12, EFCAB5, EFHC1, EFR3B, EGFL8, EGR1, EGR2, EGR3, EGR4, EHBP1L1, EHD4,
EHMT1, EID3, EIF1AX, EIF1AY, EIF4EBP1, EIF4EBP2, EIF5A2, ELAC1, ELF1, ELF4, ELK3, ELN, ELOA, ELOVL2, EMB, EMCN, EMID1, EMILIN2, EML3, EMP1, EMX2, ENAH, ENGASE, ENKD1, ENPEP,
ENPP1, ENTPD1, ENTPD2, EP300, EPAS1, EPHB1, EPHB2, EPHB3, EPN2, EPS8, EPSTI1, ERAP1, ERC1, EREG, ESCO2, ESRRA, ESS2, ETHE1, ETS1, ETV3, ETV5, ETV6, EVC, EVI5L, EXOSC3,
EYA2, EYA3, F3, FAAP24, FADD, FADS1, FADS2, FAM107A, FAM111A, FAM120C, FAM124B, FAM151A, FAM181A, FAM181B, FAM193B, FAM20C, FAM222B, FAM234A, FAM43A, FAM50A, FAM78A, FAM89A, FAM90A1, FAM90A10, FAM90A12,
FAM90A13, FAM90A14, FAM90A15, FAM90A16, FAM90A17, FAM90A18, FAM90A19, FAM90A20, FAM90A22, FAM90A23, FAM90A24, FAM90A26, FAM90A27P, FAM90A2P, FAM90A5, FAM90A7, FAM90A8, FAM90A9, FAP, FAS, FAT1, FBLIM1, FBXO30, FBXO46, FBXO48,
FBXW8, FCER1G, FCGBP, FCGR1A, FCGR1BP, FCGR2A, FCGR2B, FCGR2C, FCGR3A, FCGR3B, FCGRT, FCSK, FDXACB1, FERMT3, FGD2, FGD3, FGD6, FGF11, FGFRL1, FGL2, FGR, FHIP2B, FHL3, FHOD1, FIBIN,
FLG2, FLI1, FMNL1, FMNL3, FMO3, FN1, FNDC3B, FOLR2, FOLR3, FOS, FOSB, FOSL2, FOXG1, FOXJ1, FOXN3, FOXO4, FOXRED2, FPR1, FRK, FRMD6, FRMPD1, FRMPD2, FRMPD2B, FSIP2, FSTL1,
FSTL5, FUBP3, FXYD3, FYB1, FZD6, FZD8, G6PC3, GAB3, GAD1, GAD2, GADD45A, GAL3ST4, GALNS, GALNT10, GASK1B, GATAD2A, GATD1, GBGT1, GBP1, GBP2, GBP3, GBP5, GCDH, GCN1, GCNT2,
GCNT7, GDF11, GEM, GFER, GFPT2, GGA1, GIMAP1, GIMAP4, GIMAP5, GIMAP6, GIMAP7, GINS3, GJA4, GLIPR1, GLIS3, GLYCTK, GMFG, GMPPB, GMPR, GNB3, GNG11, GOLIM4, GORASP1, GOSR1, GP6,
GPR132, GPR160, GPR161, GPR183, GPR3, GPR34, GPR37L1, GPR75, GPR75-ASB3, GPRC5C, GPSM3, GPT2, GPX1, GRAMD1A, GRAMD4, GRID2IP, GRIK1, GRIN2C, GRIP2, GRN, GRPR, GRTP1, GSDMD, GSDME, GSTM1,
GSTM5, GTF2H2, GTF2H2C, GTF2H2C_2, GTPBP6, GXYLT1, H4C1, H4C11, H4C12, H4C13, H4C14, H4C15, H4C16, H4C2, H4C3, H4C4, H4C5, H4C6, H4C8, H4C9, H6PD, HAPLN1, HAS2, HAUS1, HAVCR2,
HCK, HCLS1, HDAC6, HDAC9, HEATR5A, HECA, HERPUD1, HES2, HEXIM1, HEY2, HFE, HGFAC, HHAT, HHIPL1, HIBADH, HIGD1B, HIPK1, HLA-DMA, HLA-DMB, HLA-DOA, HLA-DRA, HLA-DRB1, HLA-DRB3, HLA-DRB4, HLA-DRB5,
HMBOX1, HMCN1, HMOX1, HNMT, HNRNPM, HNRNPUL1, HOGA1, HPGDS, HPS3, HPSE, HRNR, HS1BP3, HS3ST1, HS3ST2, HS6ST3, HSPA12B, HSPA1L, HSPBAP1, HSPBP1, HSPG2, HTR1B, HVCN1, IBA57, ICAM2, ID2,
ID3, ID4, IDH1, IDH2, IDO2, IER2, IER3, IER5, IFI27, IFI27L1, IFI27L2, IFI35, IFI44, IFI44L, IFIH1, IFIT3, IFITM1, IFITM2, IFITM3, IFNGR1, IFT43, IFT81, IGF1, IGF2BP2, IGFBP2,
IGFBP7, IGSF1, IGSF5, IGSF6, IHO1, IKBKB, IKZF1, IL10RA, IL12RB1, IL13RA1, IL16, IL17RA, IL17RB, IL17RC, IL18, IL18BP, IL1RAP, IL3RA, IL4R, IL6R, IL7, IMPA2, IMPG2, INAVA, ING3,
INKA1, INO80E, INPP5D, INPPL1, INTS9, IQCE, IQCK, IRAG1, IRAK4, IRF1, IRF2, IRF5, IRF8, IRF9, ISG15, ISYNA1, ITGA10, ITGA11, ITGA4, ITGA5, ITGAL, ITGAM, ITGAX, ITGB2, ITGB4,
ITGB5, ITIH5, ITPR2, ITPRIP, ITPRIPL2, JAM2, JDP2, JMJD6, JMJD7-PLA2G4B, JUNB, KATNAL2, KCNA6, KCND1, KCNE3, KCNJ14, KCNJ16, KCNJ5, KCNK3, KCNQ1, KCNS3, KCP, KCTD12, KCTD13, KCTD20, KDM2A,
KDM2B, KDM5D, KDM6B, KDR, KIAA0040, KIF18B, KIF21B, KIF26B, KIF9, KIRREL1, KIT, KLF3, KLF4, KLF6, KLHDC4, KLHL17, KLHL25, KLHL6, KLKB1, KLRC2, KLRC4, KLRD1, KMO, KPTN, KREMEN1,
KREMEN2, LAIR1, LAIR2, LAMA1, LAMA4, LAMA5, LAMC1, LAMC2, LAPTM5, LARP4, LARP7, LARS2, LAT2, LBH, LCP1, LCP2, LDHD, LEF1, LEKR1, LEPR, LEPROT, LGALS9, LGALS9B, LGALS9C, LGI2,
LHFPL2, LHFPL3, LHFPL6, LILRA1, LILRA2, LILRA3, LILRA4, LILRA6, LILRB1, LILRB2, LILRB5, LIMS1, LIPG, LMCD1, LMNA, LMO2, LOXHD1, LOXL3, LPAR4, LPAR5, LPAR6, LPCAT2, LPP, LRCH1, LRIT3,
LRP3, LRP4, LRP5, LRRC37A, LRRC37A2, LRRC37A3, LRRC37B, LRRC46, LRRC8A, LRRC8C, LRRK2, LRRN1, LSM7, LSMEM1, LSP1, LST1, LTBP1, LTBR, LUM, LY6G5C, LY75, LY75-CD302, LY86, LYAR, LYN,
LYPLA1, LYVE1, LYZ, MAF, MAFB, MAK, MALRD1, MAMDC4, MAML1, MAML2, MAN1A1, MAN2B1, MAP2K3, MAP2K7, MAP3K1, MAP3K13, MAP3K7CL, MAPDA, MAPK4, MAPKAPK2, MAPRE1, MARCHF3, MARVELD1, MASP1, MAST4,
MAVS, MAX, MBOAT1, MBTD1, MCC, MCF2L, MCM5, MCMDC2, MCOLN1, MDFI, MDGA1, MDM4, MECOM, MED11, MED12, MED20, MERTK, METAP1D, METTL21A, METTL25B, METTL2A, METTL2B, MFGE8, MFNG, MGLL,
MGP, MGST2, MICAL1, MICALL2, MICOS10-NBL1, MIDN, MILR1, MIS18BP1, MKNK1, MKNK2, MLYCD, MMD2, MMP14, MMP15, MMP2, MMRN1, MNDA, MOB1A, MORC4, MOV10, MPEG1, MPZ, MPZL1, MRC2, MROH7,
MROH9, MS4A4A, MS4A4E, MS4A6A, MS4A6E, MS4A7, MSH4, MSH5, MSI1, MSI2, MSN, MSR1, MSTN, MSX1, MT-CO2, MTERF1, MTG1, MTHFS, MTHFSD, MTMR3, MTRF1, MTSS1, MTSS2, MUS81, MUTYH,
MVB12A, MXD4, MYCBPAP, MYCT1, MYD88, MYH9, MYL12A, MYL12B, MYLK3, MYO10, MYO15B, MYO1C, MYO1F, MYO7A, MYOF, N4BP3, NAA40, NABP1, NADK, NAGA, NAIF1, NAIP, NAV2, NBL1, NCF2,
NCF4, NCK1, NCKAP1L, NCKAP5L, NCOA6, NDNF, NEB, NEBL, NECTIN2, NEDD9, NEK4, NEK6, NEK9, NETO1, NETO2, NEU4, NFAM1, NFATC2, NFATC3, NFE2L3, NFIC, NFIX, NFKB1, NFKBIB, NFKBID,
NFKBIE, NFKBIZ, NHSL1, NIBAN1, NIBAN2, NINJ1, NIPAL1, NKD1, NLGN4X, NLGN4Y, NLRC4, NLRP2, NLRP7, NME6, NMI, NOM1, NOS1, NOS3, NOTCH1, NOTCH2, NPAS2, NPAS3, NPAS4, NPHS1, NPL,
NPRL3, NR4A1, NR4A3, NRARP, NRF1, NRL, NRROS, NSRP1, NT5DC2, NTN1, NTN4, NUDT1, NUDT15, NUDT22, NUP160, NUP37, NUPR1, NUTM2A, NUTM2B, NUTM2D, NUTM2E, NUTM2F, NUTM2G, NWD1, NXN,
NXPH1, NYAP2, OAF, OAS1, OAS2, OBSL1, OCEL1, ODAD1, ODF2, OLFM2, OLFML3, OLR1, OMA1, OPA3, OSBPL3, OSTN, OTUD1, OTULIN, OTULINL, P2RY12, P2RY13, P3H2, P3H3, P4HA3, PABPC1,
PABPC3, PAFAH2, PALLD, PANX2, PAPOLA, PAPPA, PAPSS2, PARD6G, PARP10, PARP12, PARP14, PARP9, PARVG, PATL1, PAWR, PAX6, PAXX, PBRM1, PC, PCDH11X, PCDH11Y, PCDH12, PCDHA10, PCDHA13, PCDHA2,
PCDHAC1, PCDHB4, PCDHGA11, PCDHGB4, PCDHGB6, PCDHGB7, PCDHGB8P, PCDHGC4, PCK2, PCP4L1, PCYT1A, PDE10A, PDE3A, PDE7B, PDGFRA, PDGFRB, PDIA4, PDIA5, PDLIM5, PDPN, PECR, PER2, PERP, PFAS, PFKFB3,
PGF, PGGT1B, PGM2, PGM5, PGPEP1, PHACTR4, PHF21B, PHF8, PHKA1, PHKA2, PHKG1, PHLDA1, PHLDB2, PHOSPHO1, PHRF1, PHYH, PHYHD1, PHYKPL, PI4K2B, PIDD1, PIEZO1, PIK3AP1, PIK3CD, PIK3CG, PIK3R5,
PIK3R6, PIP5K1B, PIP5KL1, PIRT, PITPNC1, PKDCC, PKN3, PKP2, PLA2G4B, PLA2G5, PLA2R1, PLAGL1, PLAT, PLBD1, PLCB3, PLCD3, PLCE1, PLCG2, PLD2, PLD4, PLD5, PLEK, PLEKHA4, PLEKHA7, PLEKHO1,
PLEKHO2, PLGRKT, PLIN1, PLIN4, PLK3, PLP2, PLPP4, PLSCR1, PLXDC1, PM20D1, PNOC, PNP, POGLUT2, POLE, POLG2, POLR3H, POMC, PPAN, PPAN-P2RY11, PPARA, PPARD, PPCDC, PPFIA1, PPP1R10, PPP1R13L,
PPP1R14B, PPP1R18, PPP1R3D, PPP2R3B, PPP2R5A, PPP3R2, PPP4C, PPP4R1, PPTC7, PRDM1, PRDM16, PRDX6, PRKCA, PRKCH, PRKD1, PRKD2, PRKD3, PRKG2, PRKX, PRKY, PRLHR, PROCA1, PROCR, PROM1, PRPF38A,
PRRG4, PRSS12, PSD2, PSKH1, PSMB8, PSMB9, PSPH, PSTPIP2, PTAFR, PTDSS2, PTGFR, PTGS1, PTGS2, PTH1R, PTPN12, PTPN6, PTPRC, PTPRE, PTPRJ, PTPRQ, PTPRZ1, PXDC1, PYGL, PYGM, PYGO1,
PYHIN1, PZP, QPRT, QRICH2, R3HDM2, RAB29, RAB31, RAB39A, RAB3IL1, RAB3IP, RABEP2, RAD51AP2, RAD51B, RAD52, RAI14, RAMP1, RAMP2, RANBP2, RARA, RASA4, RASA4B, RASAL3, RASGRF1, RASL12, RASSF3,
RASSF7, RAVER1, RAVER2, RB1, RBM14, RBM14-RBM4, RBM19, RBM47, RBMS1, RBMS2, RBMS3, RCBTB2, RCC1L, RCC2, RCE1, RCN3, RCSD1, REEP4, REEP6, REL, RELA, RELL2, RELN, RENBP, RET,
RFPL1, RFPL2, RFPL3, RFPL4A, RFPL4AL1, RFWD3, RFX2, RFX4, RFX5, RGL2, RGR, RGS10, RGS18, RGS19, RGS2, RGS5, RHBDF1, RHBDF2, RHOJ, RHOT2, RHPN2, RHPN2P1, RIGI, RIN2, RIN3,
RIPK2, RNASE6, RNASEK, RNASET2, RND3, RNF144B, RNF168, RNF213, RNF31, RNF40, RNPEPL1, RP2, RPH3A, RPH3AL, RPS4X, RREB1, RRP12, RUBCNL, RUFY1, RUNX1, RUNX2, RXRA, RYR1, S100A11, S100A16,
S100A9, S1PR1, S1PR3, SAFB2, SALL2, SAMD4A, SAMD9L, SAMHD1, SAMSN1, SAPCD2, SARDH, SASH3, SAT1, SBK1, SBSPON, SCAMP2, SCAMP4, SCAP, SCARA3, SCARF1, SCG3, SCIMP, SCIN, SCLY, SCUBE3,
SDC3, SDHC, SDK1, SDS, SDSL, SEC11A, SELE, SELENBP1, SELENON, SELENOO, SELL, SELPLG, SERF1A, SERF1B, SERPINA1, SERPINB1, SERPINB9, SERPINE1, SERPINI2, SERTAD1, SESN2, SF3A1, SFI1, SFMBT2, SFRP1,
SFRP4, SFXN4, SFXN5, SGMS2, SGPL1, SGSM3, SH2B3, SH3BP1, SH3BP2, SH3TC1, SHFL, SHISA6, SHISA9, SHMT2, SHOC1, SHPK, SHROOM3, SIGLEC10, SIGLEC11, SIGLEC16, SIGLEC6, SIPA1, SIRAL1, SIRAL2, SIX4,
SLC12A4, SLC12A7, SLC15A3, SLC16A4, SLC16A9, SLC19A3, SLC1A5, SLC22A6, SLC25A18, SLC25A33, SLC29A3, SLC2A5, SLC31A1, SLC32A1, SLC35A4, SLC35F6, SLC35G1, SLC35G2, SLC37A2, SLC38A10, SLC38A12, SLC38A3, SLC38A4, SLC38A7, SLC39A8,
SLC40A1, SLC41A1, SLC43A2, SLC43A3, SLC45A4, SLC51B, SLC52A3, SLC5A5, SLC66A1, SLC67A1, SLC6A1, SLC7A7, SLC7A8, SLCO2B1, SLCO5A1, SLFN12, SLFN12L, SLITRK2, SMN1, SMN2, SMOC2, SNCAIP, SNORC, SNRNP70, SNTG1,
SNX27, SNX31, SNX33, SNX5, SNX8, SOAT1, SOCS2, SOCS3, SORBS1, SORBS3, SORL1, SOX1, SOX2, SOX21, SOX4, SOX6, SOX9, SP100, SP110, SP140, SP140L, SP9, SPAG1, SPATA6L, SPESP1,
SPHK1, SPHK2, SPI1, SPIDR, SPN, SPNS3, SPON2, SPP2, SPPL2A, SPRED2, SPRED3, SPRY2, SPRY4, SPSB2, SPTBN5, SPTLC3, SRA1, SRGAP1, SRGAP2, SRRT, SRSF3, ST3GAL2, ST6GAL1, ST6GALNAC4, ST8SIA4,
ST8SIA6, STAB1, STAC3, STAT5B, STEAP3, STING1, STK10, STK11IP, STK32A, STK33, STK36, STK4, STK40, STOM, STON1, STON1-GTF2A1L, STXBP4, SUCNR1, SUFU, SULT1A1, SULT1A2, SULT1A3, SULT1A4, SULT1B1, SULT1C3,
SULT1C4, SUOX, SUPT3H, SUSD3, SYAP1, SYDE1, SYK, SYNC, SYNE2, SYTL3, SYTL4, SYVN1, SZT2, TACR1, TAF12, TAF3, TAF4, TAGAP, TAL1, TAMALIN, TAMM41, TAOK3, TAP2, TAPBP, TAPBPL,
TASL, TBC1D17, TBC1D8B, TBCE, TBX2, TBXAS1, TCEANC, TCF3, TCF4, TCF7L1, TCF7L2, TCHP, TCIRG1, TCTN2, TDRD12, TEKT2, TENT5A, TEP1, TEPSIN, TET1, TET2, TEX14, TEX22, TEX47, TFEC,
TFPI, TGFB1, TGFBI, TGFBR1, TGFBR2, TGIF2, TGM1, THBS3, THEM4, THEMIS2, TIGD4, TIMM44, TIMP1, TIPE2, TLCD3A, TLE2, TLE3, TLN1, TLR1, TLR2, TLR3, TLR4, TLR5, TLR6, TLR7,
TM4SF1, TM6SF1, TMC8, TMCO4, TMEM106A, TMEM109, TMEM119, TMEM151B, TMEM156, TMEM184C, TMEM200C, TMEM212, TMEM213, TMEM220, TMEM229B, TMEM259, TMEM26, TMEM51, TMEM52B, TMEM63B, TMEM79, TMLHE, TMOD3, TMUB1, TNC,
TNFAIP6, TNFRSF10A, TNFRSF10B, TNFRSF10C, TNFRSF10D, TNFRSF14, TNFRSF19, TNFRSF1A, TNFRSF1B, TNFSF10, TNFSF15, TNIP1, TNIP2, TNR, TNRC18, TNS3, TOB1, TOGARAM2, TOR1AIP1, TOR1B, TOR4A, TP53, TP53INP1, TP73, TPCN1,
TPM2, TPP1, TPST2, TPTEP2-CSNK1E, TRA2A, TRAF3, TRAF3IP2, TRAF3IP3, TRAF7, TRAK1, TRAM2, TRAPPC12, TREM2, TRIB1, TRIB2, TRIM14, TRIM25, TRIM26, TRIM38, TRIM50, TRIM66, TRIM67, TRIP6, TRMT10B, TRPC3,
TRPM4, TRPS1, TRPT1, TSC22D2, TSLIG3C, TSPAN9, TTC23, TTC6, TTC7A, TTLL4, TTLL5, TWF2, TXNIP, TYROBP, TYW2, U2AF1, U2AF2, UBA7, UBASH3B, UBXN2A, UCKL1, UCP2, UGDH, ULBP1, ULBP2,
ULBP3, UNC13D, UNC93B1, UNK, USP21, USP36, USP4, USP53, USP6NL, USP9Y, UTRN, UTS2B, UTY, VAMP8, VANGL1, VANGL2, VASH1, VASP, VAV1, VCAM1, VCAN, VCL, VEGFC, VGLL3, VGLL4,
VMP1, VRK3, VSIG10, VSIG4, VSIR, WASF3, WDFY4, WDR24, WDR27, WDR4, WDR49, WDR76, WDR83, WDR88, WDR90, WDR97, WEE1, WFS1, WLS, WNK4, WNT5A, WRAP53, WSCD1, WWC1, WWP1,
WWP2, WWTR1, XAF1, XPNPEP3, YBX1, YES1, ZBTB20, ZBTB40, ZBTB45, ZBTB46, ZBTB47, ZBTB49, ZBTB8B, ZC3H4, ZC3HAV1, ZDHHC12, ZEB1, ZFHX3, ZFP3, ZFP36L1, ZFP36L2, ZIC4, ZMYND10, ZMYND15, ZNF117,
ZNF217, ZNF267, ZNF275, ZNF276, ZNF319, ZNF324, ZNF324B, ZNF354B, ZNF362, ZNF385A, ZNF410, ZNF419, ZNF423, ZNF490, ZNF496, ZNF582, ZNF592, ZNF595, ZNF609, ZNF618, ZNF641, ZNF691, ZNF708, ZNF716, ZNF718,
ZNF726, ZNF728, ZNF732, ZNF76, ZNF773, ZNF784, ZNF836, ZNF841, ZNF880, ZNF90, ZNFX1, ZNRF3, ZSCAN22, ZSWIM4, ZSWIM8
